Organism: Mus musculus
Source: miEAA, miRBase Seed family mature

microRNAs (2):
- mmu-miR-669i
- mmu-miR-669j

microRNA set: GCAUAUA
